# MYB96 (AT5G62470)

Organism: Arabidopsis thaliana
Source: AGRIS AtRegNet

DAP-seq targets, PMID 27203113 (1106):
CRLK1, AT3G39935, AT4G36988, ZFP5, RTFL21, AT5G13200, AT3G15010, AT1G74120, AT4G16670, EMB1135, LTP6, XCT, APT1, AT5G50360, CSLC6, AT5G55125, AT3G43126, AT5G25360, ABCG26, AT2G38830, RUB1, AT3G46260, AT4G13445, BGAL12, AT5G58530,
FUT4, RBL, MYB70, AT3G06630, RAP2.6, XRN4, RWA3, AT2G43720, AT1G77780, AT3G43240, AT4G36610, STY1, AT1G49250, AT1G36675, TTN7, AT5G11970, AT1G68780, DI21, RL3, MYB54, SEC3B, TT2, AT5G61835, PCS1, SD1-29,
ARI15, RAN1, SIP1A, BIO1, AT3G20150, KRP2, AT5G49420, SYP73, AT1G14710, AT4G16240, AT1G02360, CIP4, AT1G10538, AT2G04400, AT3G48120, EMB2247, AT3G32445, AT1G21990, AT1G54730, AT3G17290, AT5G19100, AT3G60920, AT3G45820, AT2G24650, AT4G20880,
AT3G23245, AT4G11290, AT1G35420, AT3G32030, AT3G60080, AT3G33530, NIMIN-2, AT5G22820, AT5G47350, GolS1, BCAT4, MRN1, FCA, NPGR2, AT2G27360, AT3G10990, AT3G55470, AT1G21560, AT2G16750, AT2G41170, FIP2, AT1G66990, AT1G06149, CB5-B, AT2G20250,
AT5G37130, GSTU13, AT5G58540, AT5G21280, ATX1, AT1G09390, AT3G50685, AT3G32240, AT3G29787, SNRK2.5, AT2G01900, BIG, AT4G22485, NADK2, AT5G67430, AT1G14688, UMAMIT39-psi, AT3G49220, PUCHI, AT3G30714, ATCAD4, AT5G35735, AT3G44050, AT5G03870, PTAC17,
AT3G21540, AT1G59910, AT2G01780, AT3G42090, AT3G48115, AT5G67170, MYB66, AT5G58510, AT4G14746, ZAT6, AT1G18460, AT1G04230, AT1G47970, TTL3, CYP71B5, AT4G08850, AT1G48750, PPI1, MIR167b, AT2G37930, AT5G28845, KAB1, PERK11, AT1G17820, EMB1444,
ZIP6, TSBtype2, AT5G15790, AT4G24970, AT5G60060, AT3G56890, AT3G13670, AT4G03150, CWLP, ALPHA-VPE, TKPR2, AT5G64540, AT1G30820, CLE20, AT1G36060, AT3G43040, ZML1, AT4G22235, AT5G23130, ERF12, LP1, AT2G24700, IDL5, AT5G40500, AT5G25625,
AT3G03776, AT1G77090, MLO12, AT3G21790, SCPL15, AT1G74240, HMGS, PMH2, AT2G08986, AT3G17260, emb1997, J20, AT2G07811, AT1G77746, AT5G05140, RLP27, GIS, AT3G02242, AT4G00160, MES16, PLP8, AT1G31240, AT3G62190, LCR37, HAT3.1,
AT1G02570, RBOHD, AT3G61389, AT4G17940, EXPB2, BBM, WAK1, CPD, AT2G15750, LTP5, AT4G01570, AT4G02655, AT1G35830, AT2G16225, BGAL3, PME2, AT3G17500, AT3G43960, AT5G64190, AT3G08885, IAA9, AT3G01980, PEPR1, AGP19, FBA8,
BPC4, THO5, AT1G49580, SS3, AT1G70720, AT1G49930, NSH3, AGL16, UBC28, AT3G11250, RGXT3, AT1G69150, AT3G58800, AT5G67350, AT1G42400, AGL77, AT2G15695, AT5G16336, GPX2, AT3G27600, CYP86C1, AT3G17780, AT4G25920, AT4G26820, AT4G14420,
AT2G03955, AT5G58150, AT1G57835, THY-1, emb2738, AT1G49560, AT4G05040, KCS16, AT4G00350, CBSX3, AT2G31370, AT1G54215, AT2G17530, AT1G05136, AT3G57958, AT1G48830, WSD1, AT5G26070, AT2G32785, SHM4, AT4G15970, EMB3131, AT1G21780, ABCG23, SIS3,
AT4G00890, AT1G69130, AT1G56230, AGO10, AT5G04060, MYB77, DPB, GUN1, GRV2, AT1G76550, AT1G61600, AT2G17500, YSL2, CID12, AT5G15880, AT3G03150, MRE11, AT3G48745, AT1G20220, AT3G14880, AT3G50610, ALATS, PIT1, AT1G22470, DIR6,
AT5G14920, AT1G76940, AT1G69890, AT3G28670, CYP96A4, MYB53, AT1G54610, AT2G40802, AT5G19473, AT3G45940, ELF5, AT3G07270, AT5G51470, SUVH4, AT3G52710, LTP3, AGL92, AT5G61510, AT5G11070, PME44, CKL6, BPC2, AT3G02100, ERCC1, MMH-1,
AT1G20270, UGT73B3, CIPK19, AT3G50150, AT1G61890, CPK27, EHD1, RKL1, AT2G16630, ACC1, LCR84, AT3G06665, AT4G10910, MMT, AT1G59453, GLIP2, AT3G08600, AT4G12650, LOX3, AT1G60590, GR-RBP1, AT5G62210, AT1G66460, AT2G05803, ERF7,
AT5G18650, CIP111, AT3G33055, BGLU24, AT3G10820, GPAT6, BGLU1, AT1G73090, HSD5, IAA19, AT5G22040, RTFL15, AT3G42653, AT3G27400, AT3G11150, AT1G52420, AT3G48235, AT4G10620, GDU3, MEE15, IDD16, KCS2, AT1G65140, AT4G36648, AT1G02391,
CER4, AT2G23910, AT4G00225, NDT1, PAB1, ACLA-2, MUG8, AT3G54000, TROL, AT1G47660, AT3G14480, AT1G55265, EMB3012, AT3G11450, AT1G20670, AT4G15120, AT2G11410, AT3G45800, PLL5, ERD2B, AT1G73390, TRP1, LOG3, AT2G42520, AT5G50012,
PFK5, AT4G11790, AT5G02580, AT5G59662, AT3G54800, AT1G72180, AT3G10910, HSF4, ARI8, DHNAT1, AT1G80280, PUM5, AT2G35260, EDA40, SNX2b, AT5G14610, RHC2A, PGP10, AT5G37430, UMAMIT7, XBAT34, AT2G14730, HCF152, LUG, AT3G10240,
AT3G62860, AT3G09980, AT3G31970, AT5G41491, MYB73, AT1G80230, RAN3, SESA4, AT5G28141, AT1G49150, TT4, CSLC5, SUB1, WRKY11, LAC11, MUB4, AT5G64450, AT5G47400, AT1G75900, AT3G54823, BGAL9, MIR168a, AT5G08430, AT1G30090, AT5G61890,
HOL3, AT2G14860, MCCA, AT2G43260, MYB0, AT3G15110, HAC12, CYCP1;1, AT4G00590, ENODL20, RUP2, AtIPCS1, AT5G54150, LPR1, LOG5, AT5G66240, AT5G46915, AT1G77580, UGT72E3, AT1G76510, CHX19, MS1, AT1G20816, AT5G57120, AT5G47330,
ORTHL, AT2G47820, AT1G70360, AT4G14980, AT5G44585, HMGB5, XYL1, AT1G10020, AT3G33169, AT4G08550, AT5G27990, scpl48, BRG1, SGB1, AT5G04670, PPOX, ESP3, MIR839, AT5G25950, VGDH2, AT2G47010, MCM6, ALDH3F1, MAN7, AT4G13580,
AT4G26450, AT5G07800, KCS10, AT3G30335, AT5G04170, RGF8, HHP1, HB21, RD21A, AT1G58235, AT3G50090, AT5G65300, AT1G19900, ATHM2, RLP13, AT5G37920, AT3G45770, AT3G18350, AT5G65030, PKS4, AGL86, PP2-A13, AT1G20880, BZIP34, AT3G01820,
scpl29, AT1G20110, AT1G53620, AT2G47970, AT1G27090, AT5G50010, AT4G11450, PSEUDOSRKA, AT1G61270, LOG8, ADT6, AT1G69110, AT4G39550, AT4G12500, AT5G06540, AT2G42780, RBK1, UBP8, AT3G29105, AT2G44420, AT1G35710, AT2G05530, CAM6, AT1G59710, AT3G28280,
AT3G17640, AT1G09750, AT1G10150, UXS4, AT3G13225, AT2G37700, EIF3K, RACK1B_AT, AT5G52390, PHB, AT1G54020, SOT17, ABF2, AAH, VSP2, RAP2.4, SERAT2;1, DIN10, AT4G38710, AT4G27720, SPCH, AT3G08570, HEN4, CNGC10, AT4G03100,
AT3G47200, AT3G26445, ABCG34, AT4G37620, LPPepsilon2, AT2G39360, EXPB1, AT5G28673, AT1G28680, AT1G50470, AT2G27260, ENODL5, TOC75-I, CPK34, AT2G24310, emb2458, NUDT18, AT2G17920, AT1G80220, LTPG2, AT1G22510, ADS4, AT1G33510, AT5G28469, AT3G60450,
cICDH, AT3G54200, TRN1, AT3G58900, AT1G74790, AT5G67050, ATL8, AT4G33540, AT5G16890, AT4G33160, RHA2A, CPSF160, PRR5, BBX29, AT3G23930, PUR2, MUB6, RLP6, AT5G27770, LDL3, UGT72E2, AT2G07510, AT3G02880, AT5G08180, AT1G11925,
GH9B7, AT1G69080, FKD1, AGP11, AT1G51750, BEN1, CYP94D1, AT4G13470, RTV1, AT4G33960, CID3, AT5G10970, AT1G58220, LAC5, DDB1A, AT1G29350, AT1G44990, AT4G31080, GA20OX5, NUDX23, AT4G30040, UGT76E2, MIR867, AT4G01870, AT4G38950,
AT2G39300, AT4G14060, CLUB, UMAMIT13, AT3G03360, HDG1, AT4G39720, AT2G22400, HEC3, AT1G33080, AT5G67610, AT5G63270, RIP5, AT4G17483, AT5G10010, KNAT1, NIP1;2, TCX2, RLK902, AT1G11360, LIL3:2, HIS1-3, ACS9, RAP2.7, PEN2,
FY, AT1G22540, ICR1, LSH9, PHV, GH9C2, PRPS20, AT5G41680, AT5G46910, FEI2, BCAT-1, DOF4.5, AT1G14270, arpc2b, ATRAD17, AT5G15080, AT2G03270, PDF1.5, AT4G37850, AT1G19970, AT4G33760, RAB1A, MIR869, CIPK4, AT1G31050,
AT2G37520, AT1G78850, AT3G44264, KNAT3, EMB3123, MYB6, ZF2, AT5G10160, AT4G16870, AT4G39580, NAXT1, AT4G38810, HKL1, POLGAMMA1, ACS5, AT2G36571, PHYE, AT5G54830, AT1G56233, GTE7, AT5G53540, AT4G26365, AT5G25590, AT4G06599, AT1G48840,
AT3G20898, NF-YC4, AT5G61450, MES6, AT5G14940, AT3G51670, AT5G59210, LpxK, AT1G12080, AT5G52530, AT4G12490, BHLH101, LIL3:1, BIM3, VAMP721, AT1G78500, VHA-A1, AT1G28090, AT5G58920, AT3G01560, RING, BOB1, AT1G07970, LHCB3, AT1G78420,
AT1G52320, CKX7, AT2G10256, AT3G57310, TIC110, SOS3, AT3G16600, AT3G23200, bHLH093, AT5G20130, PERK4, HSFA6B, SD2-5, MOR1, ARLA1B, AT5G49690, AT5G16720, TDR1, AT5G14150, ROP1, AT5G23360, AT5G23180, AT5G01910, ROH1, STY2,
AT5G25630, AT2G12462, AT4G18280, AT1G63040, AT1G53110, EXGT-A3, PLT2, MYB32, AT3G33058, AT5G06010, AT2G37585, BAM5, MRL7-L, AT1G61060, RIP2, AT5G60140, AT5G15140, AT5G17090, AT1G26208, AT3G49820, THE1, AT5G37140, AT2G19893, AT1G31130, EXO70C2,
AT5G66558, AT2G01175, GulLO2, AT3G19895, AT1G77330, PIRL1, AT4G08270, AT3G03130, AT4G02100, AT5G55340, AT4G25790, TPX1, CEP3, AT1G36150, AT2G29670, LUL1, AT5G25430, BGAL5, AT3G56370, AT3G10912, AT3G28720, SNOR108, FHL, CAD9, AT1G52390,
AT4G34500, AT5G04310, AT4G06700, MPPBETA, AT1G07520, AT5G55320, AT5G48210, emb2004, AT2G32970, RAC10, AT5G37550, AT1G29880, NF-YB2, MTHFR1, GR1, AT5G05790, AT3G46280, AT1G47395, AT1G46552, ERDL6, AT4G19160, AT4G16360, AT5G54000, AT3G27100, AT3G03030,
FLN1, EMB1144, AT3G49305, AT3G23900, ECI1, AT1G50140, AT3G15534, CYP71B38, AT3G60060, CYCA2;1, AT3G60780, AT4G12510, AT1G04800, AT1G51300, AT2G28940, AT5G51310, AT5G51780, AT1G70420, AT3G18210, ABCG20, AT3G61028, AT2G13975, ZAP1, AT4G34600, AT1G02650,
AT4G11270, AT1G01471, AT4G08710, TOC75-IV, COQ3, AT5G43460, AT5G40800, AT3G03680, AT1G14330, AT4G34065, ACR7, AT2G22660, AT1G28000, AT5G50170, AT2G28625, CBR, AT3G27570, RLP11, AT1G66480, AT5G01660, PAS2, F3H, AT3G20280, AT3G62270, MYB109,
UBQ7, AT1G21630, MIR863, AT5G66070, FdC1, CPL2, AT1G01115, AT2G12000, OCT4, AT1G12340, AT5G56890, AIG2, AT5G50011, UMAMIT36, SAC3A, MYB3R-5, AT3G13990, CYP86A1, AT1G43810, CER2, AT1G77855, PDF2, STT3B, AT1G22350, AT5G42950,
RUS2, KCS20, AT2G44330, AT3G49051, AT5G16470, PAL1, AT1G56540, AT5G48050, AT3G19540, AT4G05430, ATHAL3B, AT1G55210, AT5G24760, AT1G53345, JAZ3, NRPB3, AT1G32250, AT5G20500, AT5G31838, AT1G03180, AT1G24250, AT4G19370, RUXF, PMH1, AT1G75870,
AT3G19370, AT2G26790, RABA1e, AT5G53710, PA200, PUB23, AT4G22020, AT2G11235, AZG2, AT1G48190, HMT3, AT3G05675, AT3G02070, AT4G28900, AT1G62790, AT5G45530, AT1G52060, AT1G18950, AT3G56050, AT4G33180, CYP71A28, AT5MAT, AT2G01023, OFP15, AT5G62080,
MSH3, AT2G31790, AT2G44250, ABCG1, AT3G16851, AT1G45010, AXS2, AT4G17310, AT2G41790, WLIM2b, TBL9, MP, AT4G17765, AT1G24560, GIP1, AT5G39000, AT1G52565, AT1G29500, SPA3, GUN4, AT3G57030, NAC036, AT2G06985, RBP31, AT1G71070,
AT5G37560, PPX2, AR791, ADS1, AT5G28200, AGF2, AT4G13265, DL3, TBL45, AT5G28500, NTRB, NF-YC7, HVA22K, EMB2756, AT1G33930, AT5G36160, AT3G24850, ARLA1C, AT1G72210, AT1G36942, AT3G57450, MSS1, AT1G22180, RanBPM, AT2G10600,
AT4G30470, AT1G09665, emb1211, AT5G45740, AT1G14040, PyrD, SAL2, AT1G78400, HTH, GASA5, AT2G20790, AT1G04850, AT2G42020, AT2G37150, AT3G57620, MYB52, AT1G02660, ANAC026, AT5G23665, KAT1, PHO2, AT1G07728, AT1G73470, AT5G27400, AT1G58070,
CER1, AT1G75090, MEKK3, AT3G58830, ATM, AT4G22214, AT5G56900, GK-1, AT3G07470, ERF1-3, SLP3, FOLK, MYB88, FTM1, UGT84A1, TDP1, AO4, GLT1, CYP707A4, AT5G24690, AT2G36500, AT5G49860, AT5G01740, MYB92, AT1G72460,
AT2G47530, AT1G23050, AT3G17900, IPT6, AT5G46870, AT5G46900, ERF38, AT2G35615, AT3G04590, MEE57, PAS1, AT1G16870, AT4G12690, AT3G11280, KCS3, AT5G01225, AT1G43140, UCN, YLMG1-1, RABA1f, AT5G17740, AT1G15170, SARK, AT2G11670, AT4G23720,
AT1G58248, AT4G12870, AT5G42720, SAMC1, AT3G12130, PFA-DSP2
